Transcription factor: ZSCAN32 (zinc finger and SCAN domain containing 32)
Species: Homo sapiens
Database: ChEA3 tissue library, adipose
Content: genes co-expressed with the factor in samples of this tissue

Co-expressed genes (300):
ZNF816, ZNF174, RAMAC, MRPS31, TMEM128, PRPF18, INTS12, ZNF256, THAP9, HSPA14, EXO5, ORC3, SLC30A5, ZNF137P, MRPS9, FAM149B1, CENPBD1P, PSMD7, IFT70A, THUMPD3, INCA1, IMPA1, OBI1, API5, CIBAR1,
UNC119B, NUP37, UCHL3, SEC22B, ANKRD18EP, GPN1, IFT70B, BRMS1L, TSLP, UBE2Q2, AASDHPPT, BBOF1, POLR1H, ZCCHC17, RNF185, ZNF57, ERMAP, RP11-453E17.3, ZNF410, C3orf38, MDP1, OSGEPL1, AP4B1, ZNF550, AP003419.11,
CHMP4A, AC010547.9, MED4, ZFP90, C6orf47, MTRF1L, SPTLC1, NDUFV2P1, STX6, LRRC37A6P, ZNF404, CWC15, LAP3, KLRA1P, RP11-27I1.4, ATXN7L3B, TSTD3P, MYLK4, PRR13, OR2C3, RP13-512J5.1, EIF2AK3, MRPS31P4, GCSHP5, UBXN8,
ALX3, MRPL35, NBDY, ZNF23, RP3-461F17.3, VMA12, OS9, CD101, GAPDHS, ZNF140, SYNJ2BP-COX16, EAF1, SERGEF, EOLA2, TIMM9, ZNF596, RP11-65B7.2, OVCA2, POLDIP2, REP15, RNASE4, FTCDNL1, TBCE, SNAP23, CWF19L1,
PTCHD3P1, KDM8, TMEM260, COX16, RPS18P9, ZDHHC4, RP11-50E11.2, HDAC3, XXBAC-BPG181B23.6, SMIM10L2B, ERLEC1P1, RXYLT1, PPIEL, ZNF32, WASHC2A, SMIM10L2A, PPP1R2, RFESD, LINC03124, RP11-113D6.10, ERVK3-1, RP11-369J21.13, RP11-495P10.10, TMEM231, FBXW10B,
RP11-345F18.1, NARS2, RIOX1, RBM8A, MIPEPP3, CD27, WEE2, RP11-1221G12.2, ZNF22, UBE2L3, ATE1OSP, GUCY2C, AL135791.1, CIMIP6, RAET1G, EOLA1, TPTE2P5, MED27, TIRAP, MOSMO, PABPC5, RP11-89K11.1, MALRD1, RPSAP41, KIZ,
RP11-111F5.5, FAM86HP, RNF2, MIPEP, CCL27, RP11-15H20.8, HMGN2P15, RBFA, CCDC192, MBL1P, DNAAF19, C14orf93, IK, ACOT6, SCAMP1, ACMSD, RP11-815J4.6, SMIM26, MISFA, LRRC7, GLUD1P3, FAM91A1, CALHM6, RP11-43F13.1, RPL23AP1,
RP4-777O23.3, BMS1, SMIM2, EMG1, GOLM2, CTD-2649C14.1, SORD, MS4A15, SRP54-AS1, SNUPN, PIGBOS1, NUPR2, AKR1C8, ALG10, ACBD3, PFN1P6, ZNF883, ZNF702P, CH17-270A2.2, ZNF337, HOXA9, SLC16A6P1, FAM187A, CCPG1, HCG27,
RAB40B, ARL2BP, ZNF629, CDX1, RPL23AP53, WASHC2FP, PARP16, NOL12, ZCCHC18, NFATC3, MRPL36, INHCAP, WASHC2EP, GPR61, CERS2, SNX18P26, STRIP1, TDH, RP11-456N14.6, BMS1P7, ULK4P1, RP11-834C11.7, OR7E14P, SNAPC5, IMMP1L,
VPS11, RP11-119J18.1, RP4-614O4.11, KCTD21, RP11-795F19.5, MICE, AC005779.2, OR8T1P, CDYL2, LSM1, SVIL2P, RP11-848P1.9, FAM86FP, RP11-77K12.5, ARMH4, MCMDC2, ZNF705EP, RP11-903H12.5, EIF4E2, SPOPL, RP11-1277A3.2, ZFAND2A, ANG, ABHD16A, YTHDF3,
MED6, KIF9, VXN, AC068279.3, RP11-382B18.5, PRIM2, RP11-248C1.3, RP11-145E5.5, CSPG4P5, CTD-2313N18.7, AGAP10P, OR7E13P, ACSM4, HDX, RP11-844P9.2, RPS9P1, TCP10L, RP11-182J1.14, BP-2171C21.2, AC243587.1, HMGN2P5, CDC123, C10orf143, PGBD4P3, OR7E12P,
ST3GAL1P1, RAB18, C16orf46, RP11-505K9.4, RP11-204M4.2, RPL23AP64, TRBV27, PIP4P2, AC004381.8, DUSP19, RP11-407P15.1, RP11-141C7.2, DUXAP8, RPL7P42, RP11-553K23.2, MGAT2, IFITM4P, GLUD1P2, SPDYE18, AC016582.2, RP11-213G2.1, NT5DC1, RPL13AP25, ZNF705A, TRGV2
